Organism: Schizosaccharomyces pombe
Source: PomBase single-locus phenotype annotations

Genes whose perturbation gives this phenotype (16):
- rad3 (ATR checkpoint kinase Rad3): rad3delta (deletion, microscopy) PMID:29123917
- mad2 (mitotic spindle checkpoint protein Mad2): mad2delta (deletion, microscopy) PMID:26696398
- cdc31 (centrin): cdc31-ts10 (unknown, Not assayed or wild type, microscopy) PMID:22438582
- chk1 (protein kinase Chk1): chk1delta (deletion, microscopy) PMID:29123917
- phx1 (DNA-binding transcription factor, stationary phase-specific Phx1): phx1delta (deletion, microscopy) PMID:22646093
- atg7 (activating enzyme Atg7p): atg7delta (deletion, microscopy) PMID:26696398; atg7-m54 (partial_amino_acid_deletion, Not assayed or wild type, microscopy) PMID:26696398
- taz1 (telomere length regulator): taz1delta (deletion, microscopy) PMID:11676925
- ark1 (aurora kinase): ark1+ (wild_type, Overexpression, microscopy) PMID:26696398
- rap1 (telomere-binding protein Rap1): rap1delta (deletion, microscopy) PMID:11676925; lot2-s17 (unknown, Not assayed or wild type, Flow cytometry data) PMID:9572142
- kms1 (protein Kms1): kms1-1 (partial_nucleotide_deletion, Not assayed or wild type, Other) PMID:9150257
- mus81 (Holliday junction resolvase subunit Mus81): mus81delta (deletion, microscopy) PMID:11719193
- eme1 (Holliday junction resolvase subunit Eme1): eme1delta (deletion, microscopy) PMID:11719193
- bqt1 (bouquet formation protein Bqt1): bqt1delta (deletion, microscopy) PMID:29123917
- bub1 (protein kinase Bub1): bub1delta (deletion, microscopy) PMID:23370392
- cnp1 (centromere-specific histone H3 CENP-A): cnp1-GFP (fusion_or_chimera, Overexpression, microscopy) PMID:25298518
- pik3 (phosphatidylinositol 3-kinase Pik3): pik3delta (deletion, microscopy) PMID:12557273

Further genes annotated to more specific terms (59):
- akr1 (palmitoyltransferase Akr1)
- alp14 (microtubule polymerase alp14)
- atg1 (autophagy serine/threonine protein kinase Atg1)
- atg14 (protein Atg14)
- bub3 (mitotic spindle checkpoint WD repeat protein Bub3)
- cds1 (replication checkpoint kinase cds1)
- cnp3 (centromere protein)
- csm1 (microtubule-site clamp monopolin complex subunit Csm1/Pcs1)
- ctf8 (DNA replication factor C complex subunit Ctf8)
- cut1 (separase)
- dam1 (DASH complex subunit Dam1)
- dcc1 (Ctf18 RFC-like complex subunit Dcc1)
- dhc1 (dynein heavy chain, minus-end directed microtubule motor Dhc1)
- dis1 (TOG/XMAP215 microtubule plus end tracking polymerase Dis1)
- dli1 (meiotic dynein intermediate light chain Dli1/Dil1)
- dus3 (tRNA dihydrouridine synthase Dus3)
- eso1 (mitotic cohesin N-acetyltransferase/DNA polymerase eta Eso1 fusion protein)
- fbh1 (DNA helicase I, ubiquitin ligase F-box adaptor Fbh1)
- fml1 (ATP-dependent 3' to 5' DNA helicase)
- fta2 (CENP-P family protein Fta2)
- gtb1 (gamma-tubulin)
- hta1 (histone H2A alpha)
- hta2 (histone H2A beta)
- iss10 (protein Iss10)
- klp5 (kinesin-8 family plus-end directed microtubule motor Klp5)
- klp6 (kinesin-8 family plus-end directed microtubule motor Klp6)
- mal3 (microtubule-binding protein Mal3)
- mde2 (protein Mde2)
- mde4 (microtubule-site clamp monopolin complex subunit Mde4)
- meu13 (TBPIP family protein)
- mis12 (MIS12/MIND complex Mis12)
- moa1 (meikin)
- mph1 (dual-specificity protein kinase Mph1)
- mrc1 (claspin)
- nup132 (nucleoporin, WD repeat Nup132)
- par1 (serine/threonine protein phosphatase PP2A regulatory subunit B-56 Par1)
- pat1 (serine/threonine protein kinase Ran1/Pat1)
- pds5 (sister chromatid cohesion factor Pds5)
- pht1 (histone H2A.Z-like protein Pht1)
- psm3 (cohesin subunit Psm3)
- rad21 (mitotic cohesin complex non-SMC subunit Rad21)
- rdh54 (ATP-dependent DNA translocase Rdh54)
- rec10 (meiotic recombination protein Rec10)
- rec11 (meiotic cohesin complex STAG protein Rec11)
- rec12 (DNA topoisomerase type II (DSB-forming) Rec12/Spo11)
- rec7 (meiotic recombination protein Rec7)
- rec8 (meiotic cohesin complex kleisin subunit Rec8)
- sey1 (GTP-binding protein Sey1)
- sfr1 (DNA recombination mediator Sfr1)
- sgo1 (shugoshin Sgo1)
- sgo2 (shugoshin Sgo2)
- shk2 (PAK-like kinase Shk2)
- skp1 (SCF ubiquitin ligase complex subunit Skp1)
- spc7 (outer kinetochore KNL network protein, KNL-1 family member, blinkin, Spc7)
- spo6 (Spo4-Spo6 kinase complex regulatory subunit Spo6)
- ssm4 (dynactin microtubule-binding subunit, p150-Glued Ssm4)
- swi6 (heterochromatin (HP1) family chromodomain protein Swi6)
- tfs1 (transcription elongation factor Tfs1)
- tht1 (nuclear membrane protein Tht1)

Phenotype: abnormal meiotic chromosome segregation
A cellular process phenotype in which meiotic chromosome segregation is abnormal. Meiotic chromosome segregation is the entire process in which genetic material, in the form of chromosomes, is organized into specific structures and then physically separated and apportioned to two or more sets during M phase of the meiotic cell cycle.
Identifier: FYPO:0000151
Parent terms: is a abnormal chromosome segregation; is a abnormal meiotic cell cycle process; part of abnormal meiosis
Child terms with annotated genes: unequal meiotic chromosome segregation (40); lagging meiotic chromosomes (6); abnormal meiotic sister chromatid cohesion (12); abnormal homologous chromosome segregation (33); abnormal meiotic sister chromatid segregation (27); sister kinetochore dissociation in meiotic metaphase I (18); incomplete meiotic chromosome segregation, with chromosomal bridge (5)
